Organism: Mus musculus
Source: miEAA, miRTarBase mature

microRNAs (5):
- mmu-miR-1264-3p
- mmu-miR-329-3p
- mmu-miR-362-3p
- mmu-miR-466i-3p
- mmu-miR-694

microRNA set: Decr1
